Compound: hexobarbital
Species: Homo sapiens
Database: DrugCentral

Targets (6):
- GABRA1 (gamma-aminobutyric acid type A receptor subunit alpha1): ion channel
- GABRA2 (gamma-aminobutyric acid type A receptor subunit alpha2): ion channel
- GABRA3 (gamma-aminobutyric acid type A receptor subunit alpha3): ion channel
- GABRA5 (gamma-aminobutyric acid type A receptor subunit alpha5): ion channel
- GABRB3 (gamma-aminobutyric acid type A receptor subunit beta3): ion channel
- GABRG2 (gamma-aminobutyric acid type A receptor subunit gamma2): ion channel
